# Stomach_Galamb08_36genes

Organism: Homo sapiens
Source: GeneSigDB
Tissue: Stomach
Study organism: Human
Platform: affy_U133Plus2
Source paper: PMID 18321301, Table2b1

Table 2b Genes differentially expressed (RMA and MAS 5 overlaps) between the subgroups ER? HP+ vs. HP?

Genes (27):
ADAMDEC1 C3 CCL18 COX5B CXCL2 FAM3D GABBR1 HCLS1 HLA-DMA HLA-DOA HLA-DPA1 HLA-DQA2 HLA-DQB1 HLA-DRA HLA-DRB1 IGHGP KLRB1 KYNU LTF MMP9 MRPL41 NDRG1 PTPRC RAB5C TNFAIP2
VCAM1 Z82188.1
